Gene list: Driver genes in MEL
Species: Homo sapiens
Database: IntOGen compendium of mutational cancer drivers
Parent terms: is a Cancer driver genes, all tumour types

Drivers (83):
- AFF1 (ALF transcription elongation factor 1): loss of function, (3% of 75 samples, ICGC_WGS_MEL_MELA_AU_2019)
- APC (APC regulator of Wnt signaling pathway): loss of function, (8% of 88 samples, CBIOP_WXS_SKCM_BROAD); (13% of 466 samples, TCGA_WXS_MEL)
- ARID2 (AT-rich interaction domain 2): loss of function, (6% of 88 samples, CBIOP_WXS_SKCM_BROAD); (13% of 75 samples, ICGC_WGS_MEL_MELA_AU_2019); 3 more
- ATM (ATM serine/threonine kinase): loss of function, (7% of 107 samples, PCAWG_WGS_SKIN_MELANOMA)
- ATR (ATR checkpoint kinase): loss of function, (7% of 75 samples, ICGC_WGS_MEL_MELA_AU_2019)
- B2M (beta-2-microglobulin): activating, (1% of 466 samples, TCGA_WXS_MEL)
- BCLAF1 (BCL2 associated transcription factor 1): activating, (12% of 88 samples, CBIOP_WXS_SKCM_BROAD)
- BRAF (B-Raf proto-oncogene, serine/threonine kinase): activating, (43% of 7 samples, STJUDE_WGS_D_CM_2018); (9% of 35 samples, ICGC_WGS_MEL_SKCA_BR_2019); 5 more
- BRCA1 (BRCA1 DNA repair associated): loss of function, (5% of 151 samples, CBIOP_WXS_CM_VALLEN_2018)
- BRD7 (bromodomain containing 7): loss of function, (3% of 466 samples, TCGA_WXS_MEL)
- CADM2 (cell adhesion molecule 2): activating, (8% of 466 samples, TCGA_WXS_MEL)
- CDK12 (cyclin dependent kinase 12): loss of function, (3% of 107 samples, PCAWG_WGS_SKIN_MELANOMA)
- CDK4 (cyclin dependent kinase 4): loss of function, (3% of 466 samples, TCGA_WXS_MEL)
- CDKN2A (cyclin dependent kinase inhibitor 2A): loss of function, (29% of 7 samples, STJUDE_WGS_D_CM_2018); (11% of 88 samples, CBIOP_WXS_SKCM_BROAD); 4 more
- CNOT9 (CCR4-NOT transcription complex subunit 9): activating, (3% of 466 samples, TCGA_WXS_MEL)
- COL1A1 (collagen type I alpha 1 chain): activating, (11% of 107 samples, PCAWG_WGS_SKIN_MELANOMA)
- COL6A3 (collagen type VI alpha 3 chain): loss of function, (17% of 75 samples, ICGC_WGS_MEL_MELA_AU_2019)
- CSMD3 (CUB and Sushi multiple domains 3): ambiguous mode, (35% of 466 samples, TCGA_WXS_MEL)
- CTNNA2 (catenin alpha 2): activating, (11% of 151 samples, CBIOP_WXS_CM_VALLEN_2018)
- CTNNB1 (catenin beta 1): loss of function, (6% of 466 samples, TCGA_WXS_MEL)
- CTNND2 (catenin delta 2): activating, (11% of 75 samples, ICGC_WGS_MEL_MELA_AU_2019)
- CUX1 (cut like homeobox 1): loss of function, (4% of 75 samples, ICGC_WGS_MEL_MELA_AU_2019)
- CYP2C8 (cytochrome P450 family 2 subfamily C member 8): activating, (10% of 107 samples, PCAWG_WGS_SKIN_MELANOMA)
- DDX3X (DEAD-box helicase 3 X-linked): loss of function, (6% of 151 samples, CBIOP_WXS_CM_VALLEN_2018); (7% of 466 samples, TCGA_WXS_MEL)
- DICER1 (dicer 1, ribonuclease III): loss of function, (9% of 466 samples, TCGA_WXS_MEL)
- ELL (elongation factor for RNA polymerase II): loss of function, (6% of 35 samples, ICGC_WGS_MEL_SKCA_BR_2019)
- EPHA3 (EPH receptor A3): loss of function, (8% of 75 samples, ICGC_WGS_MEL_MELA_AU_2019)
- ERBB4 (erb-b2 receptor tyrosine kinase 4): loss of function, (16% of 88 samples, CBIOP_WXS_SKCM_BROAD)
- ERCC3 (ERCC excision repair 3, TFIIH core complex helicase subunit): loss of function, (5% of 107 samples, PCAWG_WGS_SKIN_MELANOMA)
- ESR1 (estrogen receptor 1): loss of function, (2% of 466 samples, TCGA_WXS_MEL)
- FAT3 (FAT atypical cadherin 3): activating, (32% of 466 samples, TCGA_WXS_MEL)
- FAT4 (FAT atypical cadherin 4): activating, (29% of 7 samples, STJUDE_WGS_D_CM_2018)
- GNA11 (G protein subunit alpha 11): activating, (3% of 151 samples, CBIOP_WXS_CM_VALLEN_2018)
- GRM3 (glutamate metabotropic receptor 3): loss of function, (14% of 88 samples, CBIOP_WXS_SKCM_BROAD)
- HLA-A (major histocompatibility complex, class I, A): activating, (9% of 35 samples, ICGC_WGS_MEL_SKCA_BR_2019)
- HSP90AB1 (heat shock protein 90 alpha family class B member 1): loss of function, (2% of 107 samples, PCAWG_WGS_SKIN_MELANOMA)
- IDH1 (isocitrate dehydrogenase (NADP(+)) 1): activating, (5% of 466 samples, TCGA_WXS_MEL)
- KIT (KIT proto-oncogene, receptor tyrosine kinase): activating, (8% of 75 samples, ICGC_WGS_MEL_MELA_AU_2019); (6% of 466 samples, TCGA_WXS_MEL)
- KLF6 (KLF transcription factor 6): loss of function, (2% of 466 samples, TCGA_WXS_MEL)
- KMT2C (lysine methyltransferase 2C): activating, (11% of 35 samples, ICGC_WGS_MEL_SKCA_BR_2019)
- KRAS (KRas proto-oncogene, GTPase): activating, (3% of 466 samples, TCGA_WXS_MEL)
- LIFR (LIF receptor subunit alpha): ambiguous mode, (9% of 107 samples, PCAWG_WGS_SKIN_MELANOMA)
- LRP1B (LDL receptor related protein 1B): loss of function, (35% of 88 samples, CBIOP_WXS_SKCM_BROAD); (33% of 75 samples, ICGC_WGS_MEL_MELA_AU_2019) | ambiguous mode, (44% of 466 samples, TCGA_WXS_MEL)
- MAP2K1 (mitogen-activated protein kinase kinase 1): activating, (6% of 466 samples, TCGA_WXS_MEL)
- MDGA2 (MAM domain containing glycosylphosphatidylinositol anchor 2): activating, (9% of 35 samples, ICGC_WGS_MEL_SKCA_BR_2019)
- MECOM (MDS1 and EVI1 complex locus): loss of function, (15% of 75 samples, ICGC_WGS_MEL_MELA_AU_2019) | activating, (21% of 107 samples, PCAWG_WGS_SKIN_MELANOMA); (20% of 466 samples, TCGA_WXS_MEL)
- MLLT3 (MLLT3 super elongation complex subunit): ambiguous mode, (5% of 88 samples, CBIOP_WXS_SKCM_BROAD)
- MYH11 (myosin heavy chain 11): loss of function, (13% of 151 samples, CBIOP_WXS_CM_VALLEN_2018)
- NACA (nascent polypeptide associated complex subunit alpha): ambiguous mode, (10% of 107 samples, PCAWG_WGS_SKIN_MELANOMA) | activating, (15% of 466 samples, TCGA_WXS_MEL)
- NF1 (neurofibromin 1): loss of function, (12% of 75 samples, ICGC_WGS_MEL_MELA_AU_2019); (12% of 151 samples, CBIOP_WXS_CM_VALLEN_2018); 2 more
- NF2 (NF2, moesin-ezrin-radixin like (MERLIN) tumor suppressor): loss of function, (3% of 151 samples, CBIOP_WXS_CM_VALLEN_2018)
- NOTCH1 (notch receptor 1): loss of function, (6% of 151 samples, CBIOP_WXS_CM_VALLEN_2018)
- NRAS (NRAS proto-oncogene, GTPase): activating, (29% of 7 samples, STJUDE_WGS_D_CM_2018); (26% of 88 samples, CBIOP_WXS_SKCM_BROAD); 3 more | loss of function, (30% of 151 samples, CBIOP_WXS_CM_VALLEN_2018)
- NSD1 (nuclear receptor binding SET domain protein 1): loss of function, (4% of 75 samples, ICGC_WGS_MEL_MELA_AU_2019)
- PBRM1 (polybromo 1): loss of function, (4% of 107 samples, PCAWG_WGS_SKIN_MELANOMA); (6% of 466 samples, TCGA_WXS_MEL)
- PDCD1LG2 (programmed cell death 1 ligand 2): activating, (11% of 35 samples, ICGC_WGS_MEL_SKCA_BR_2019)
- PLXNC1 (plexin C1): loss of function, (6% of 466 samples, TCGA_WXS_MEL)
- POLQ (DNA polymerase theta): loss of function, (8% of 107 samples, PCAWG_WGS_SKIN_MELANOMA); (9% of 466 samples, TCGA_WXS_MEL)
- POT1 (protection of telomeres 1): activating, (6% of 35 samples, ICGC_WGS_MEL_SKCA_BR_2019)
- PPP6C (protein phosphatase 6 catalytic subunit): activating, (10% of 88 samples, CBIOP_WXS_SKCM_BROAD); (5% of 151 samples, CBIOP_WXS_CM_VALLEN_2018) | loss of function, (6% of 466 samples, TCGA_WXS_MEL)
- PREX2 (phosphatidylinositol-3,4,5-trisphosphate dependent Rac exchange factor 2): loss of function, (27% of 88 samples, CBIOP_WXS_SKCM_BROAD)
- PTEN (phosphatase and tensin homolog): loss of function, (9% of 88 samples, CBIOP_WXS_SKCM_BROAD); (8% of 151 samples, CBIOP_WXS_CM_VALLEN_2018); 2 more
- PTPN6 (protein tyrosine phosphatase non-receptor type 6): activating, (29% of 7 samples, STJUDE_WGS_D_CM_2018)
- PTPRB (protein tyrosine phosphatase receptor type B): loss of function, (25% of 466 samples, TCGA_WXS_MEL)
- PTPRC (protein tyrosine phosphatase receptor type C): loss of function, (13% of 75 samples, ICGC_WGS_MEL_MELA_AU_2019)
- PTPRD (protein tyrosine phosphatase receptor type D): activating, (29% of 7 samples, STJUDE_WGS_D_CM_2018)
- PTPRT (protein tyrosine phosphatase receptor type T): activating, (9% of 35 samples, ICGC_WGS_MEL_SKCA_BR_2019)
- QKI (QKI, KH domain containing RNA binding): loss of function, (2% of 466 samples, TCGA_WXS_MEL)
- RAC1 (Rac family small GTPase 1): activating, (5% of 88 samples, CBIOP_WXS_SKCM_BROAD); (5% of 151 samples, CBIOP_WXS_CM_VALLEN_2018); 1 more
- RB1 (RB transcriptional corepressor 1): loss of function, (4% of 107 samples, PCAWG_WGS_SKIN_MELANOMA); (4% of 466 samples, TCGA_WXS_MEL)
- RET (ret proto-oncogene): activating, (9% of 88 samples, CBIOP_WXS_SKCM_BROAD)
- RGPD3 (RANBP2 like and GRIP domain containing 3): loss of function, (15% of 466 samples, TCGA_WXS_MEL)
- RGS7 (regulator of G protein signaling 7): activating, (13% of 107 samples, PCAWG_WGS_SKIN_MELANOMA); (12% of 466 samples, TCGA_WXS_MEL)
- ROBO2 (roundabout guidance receptor 2): loss of function, (7% of 88 samples, CBIOP_WXS_SKCM_BROAD); (13% of 107 samples, PCAWG_WGS_SKIN_MELANOMA)
- RPL5 (ribosomal protein L5): activating, (4% of 75 samples, ICGC_WGS_MEL_MELA_AU_2019) | loss of function, (1% of 151 samples, CBIOP_WXS_CM_VALLEN_2018)
- RUNX1T1 (RUNX1 partner transcriptional co-repressor 1): loss of function, (11% of 151 samples, CBIOP_WXS_CM_VALLEN_2018)
- SETD2 (SET domain containing 2, histone lysine methyltransferase): loss of function, (6% of 151 samples, CBIOP_WXS_CM_VALLEN_2018); (6% of 466 samples, TCGA_WXS_MEL)
- SF3B1 (splicing factor 3b subunit 1): activating, (8% of 75 samples, ICGC_WGS_MEL_MELA_AU_2019); (6% of 466 samples, TCGA_WXS_MEL)
- TP53 (tumor protein p53): activating, (6% of 35 samples, ICGC_WGS_MEL_SKCA_BR_2019) | loss of function, (11% of 88 samples, CBIOP_WXS_SKCM_BROAD); (13% of 151 samples, CBIOP_WXS_CM_VALLEN_2018); 2 more
- TP63 (tumor protein p63): activating, (11% of 75 samples, ICGC_WGS_MEL_MELA_AU_2019)
- TRRAP (transformation/transcription domain associated protein): activating, (16% of 107 samples, PCAWG_WGS_SKIN_MELANOMA) | ambiguous mode, (21% of 466 samples, TCGA_WXS_MEL)
- UBR5 (ubiquitin protein ligase E3 component n-recognin 5): activating, (7% of 75 samples, ICGC_WGS_MEL_MELA_AU_2019)
- WT1 (WT1 transcription factor): loss of function, (4% of 466 samples, TCGA_WXS_MEL)
